Noonan syndrome 9
Homo sapiens, Rat Genome Database disease ontology annotations

A Noonan syndrome that has material basis in heterozygous mutation in the SOS2 gene on chromosome 14q21.

Identifier: DOID:0060587
Synonyms: NS9; SOS2-RELATED CONDITION
Parent terms: is a autosomal dominant disease; is a Noonan syndrome
Evidence codes: IAGP association of genotype and phenotype

Genes annotated directly (1):
- SOS2 (SOS Ras/Rho guanine nucleotide exchange factor 2): IAGP from ClinVar; IAGP from OMIM; IAGP from ClinVar PMID:16199547; 8 more
